Organism: Homo sapiens
Source: Rat Genome Database disease ontology annotations
Evidence codes: EXP inferred from experiment; IAGP association of genotype and phenotype

Genes annotated directly (1):
- UGT1A1 (UDP glucuronosyltransferase family 1 member A1): EXP from CTD; IAGP from OMIM

Disease: Hyperbilirubinemia, Transient Familial Neonatal
Identifier: DOID:9000599
Synonyms: HBLRTFN; Lucey-Driscoll syndrome
Parent terms: is a Neonatal Hyperbilirubinemia; is a Hereditary Hyperbilirubinemia
